Organism: Candida parapsilosis CDC317
Source: Gene Ontology annotations
Aspect: molecular function
Evidence codes: IEA electronic annotation

Genes annotated directly (2):
- CPAR2_213900 (uncharacterized protein): enables, IEA
- OFD1 (oxidative DNA demethylase): enables, IEA

GO term: L-ascorbic acid binding
Binding to L-ascorbic acid, (2R)-2-[(1S)-1,2-dihydroxyethyl]-4-hydroxy-5-oxo-2,5-dihydrofuran-3-olate; L-ascorbic acid is vitamin C and has co-factor and anti-oxidant activities in many species.
Identifier: GO:0031418
Synonyms: L-ascorbate binding; vitamin C binding
Parent terms: is a vitamin binding; is a carboxylic acid binding; is a monosaccharide binding; is a heterocyclic compound binding
